Organism: Homo sapiens
Source: Harmonizome dataset GeneSigDB Published Gene Signatures
Set type: PubMedID
Association: gene-PubMedID associations by PubMedID of publication reporting gene signature
Measurement: association by data aggregation

Genes (19):
- ADAM23 (ADAM metallopeptidase domain 23)
- CCN5 (cellular communication network factor 5)
- COL4A1 (collagen type IV alpha 1 chain)
- EGFR (epidermal growth factor receptor)
- ENPEP (glutamyl aminopeptidase)
- FBLN1 (fibulin 1)
- FGF7 (fibroblast growth factor 7)
- FZD1 (frizzled class receptor 1)
- ICAM1 (intercellular adhesion molecule 1)
- IGFBP2 (insulin like growth factor binding protein 2)
- IGFBP5 (insulin like growth factor binding protein 5)
- MEOX2 (mesenchyme homeobox 2)
- MEST (mesoderm specific transcript)
- NID2 (nidogen 2)
- OGN (osteoglycin)
- RAMP2 (receptor activity modifying protein 2)
- RBP1 (retinol binding protein 1)
- THBS2 (thrombospondin 2)
- TIMP2 (TIMP metallopeptidase inhibitor 2)

Gene list: 15834136-Table4
Study: PMID:15834136
Link: http://genesigdb.org/genesigdb/signaturedetail.jsp?signatureId=15834136-Table4
